Gene list: HCS2
Species: Homo sapiens
Database: Harmonizome dataset DepMap CRISPR Gene Dependency
Description: Cervical Squamous Cell Carcinoma cell line (Cancer Dependency Map)
Link: https://depmap.org/portal/cell_line/ACH-001515
Set type: cell line
Association: gene-cell line associations by sensitivity of cell line to gene knockdown
Measurement: relative cell proliferation

Genes (179):
MMP13, NFIA, ZER1, UBE3A, SLC1A3, FBXL5, MOV10L1, ZC4H2, HACL2, BSND, GPRIN3, MMP27, GBP6, SLC22A9, MROH7, PLAAT3, LRRC55, FCAMR, MGP, TMC1, EIF2AK4, CD5, IFT27, PPP1R13L, MYO7A,
CPQ, SKOR1, SLC25A19, CCL14, DNAI3, SLC22A25, KMT2C, MS4A8, CAPZA1, VAV3, FRZB, TSC1, CEACAM8, KLF17, SPDYE4, REV1, SYT7, CRTC2, MAGEA4, DNAJB13, CHST10, ADCY4, PIPOX, RCVRN, SLC5A9,
KCTD21, RASGRP4, MS4A13, ABCC4, ZMYND12, ASNS, COL8A2, MYH1, NPVF, SPTB, SLC6A9, HIBCH, MAGEA1, ZFP82, EPX, LIPT1, DRC2, IL1B, SHMT1, IL38, MX1, OR5AN1, NANOGNB, RIMS3, FADS2,
MUSTN1, IL23R, CWH43, ZBTB7B, ABLIM3, PLEKHB1, CLVS2, KDM4D, WBP1L, SIPA1L3, ADAM30, KCNQ4, C8A, WNT10B, TSC2, COL5A3, KLHL12, KCNE3, SENP8, ZNF285, SULT1C2, LY75, RASGRP2, ITPRIPL1, ZBED4,
SMAP2, UAP1, S100A11, FADS1, HECW2, HLA-DMA, RNF185, OR5A1, CASQ2, PPP1R1C, C5, TCN2, NEUROD2, IL25, UBE2G1, CD248, C3orf38, MYBPHL, ENTPD1, GOT2, FMNL3, SYT9, ACTR1B, DRG2, TPK1,
CTTN, COL9A2, TMPRSS11B, PRDM9, MYRF, C1orf162, TRIP13, DMRTA2, OR7G3, HCRTR1, PC, HOPX, ZNF18, ITIH4, PUS7L, IL6R, HNRNPA3, NRBF2, NOX4, ZFHX2, SOAT2, GSTM2, KIF21A, DUOXA1, LRP2,
IVD, TXNDC17, PLA2G3, ANKAR, SLFN5, RGPD4, CNGB1, PCSK9, ADAM22, TICAM2, ST6GALNAC4, UMODL1, IL12RB2, PPBP, ZRANB3, CYB5R2, KEAP1, SPRYD3, SELENOM, CYP1A2, AMY2A, HAO2, C1QTNF3, ADAMTS4, ZC3H6,
PDE2A, SEMA4C, CD53, FOLH1
